Cell type: M2 macrophage, Lung, Lung Adenocarcinoma
Species: Mus musculus
Database: CellMarker 2.0
Cell Ontology: CL:0000890
Papers: In Vivo Epigenetic CRISPR Screen Identifies Asf1a as an Immunotherapeutic Target in Kras-Mutant Lung Adenocarcinoma. Cancer discovery 2019 (PMID 31744829)
Tissue: Lung
Condition: Lung Adenocarcinoma

Marker genes (4):
- Mrc1 (mannose receptor, C type 1): experiment (PMID 31744829)
- Fn1 (fibronectin 1): experiment (PMID 31744829)
- Arg1 (arginase, liver): experiment (PMID 31744829)
- Thbs1 (thrombospondin 1): experiment (PMID 31744829)
